microRNA set: protein targeting to lysosome involved in chaperone-mediated autophagy
Species: Homo sapiens
Database: miEAA, miRPathDB GO Biological process mature

microRNAs (9):
hsa-miR-424-5p, hsa-miR-6838-5p, hsa-miR-497-5p, hsa-miR-21-5p, hsa-miR-16-5p, hsa-miR-195-5p, hsa-miR-15b-5p, hsa-miR-3152-3p, hsa-miR-15a-5p
